# autophagosome (GO:0005776)

Organism: Caenorhabditis elegans
Source: WormEnrichr library Coexpression Predicted GO Cellular Component 2018
Set type: genes predicted for the term from their co-expression with genes already linked to it

Genes (13):
ldb-1, cdc-14, str-101, dpy-27, mig-2, dct-1, zfp-3, epg-9, fox-1, gldi-4, dsh-1, hmg-1.2, lsy-2
